Organism: Homo sapiens
Source: DGIdb

Targets (6):
- EHMT2 (euchromatic histone lysine methyltransferase 2): DTC
- HIF1A (hypoxia inducible factor 1 subunit alpha): DTC
- DRD1 (dopamine receptor D1): DTC
- TP53 (tumor protein p53): DTC
- HSD17B10 (hydroxysteroid 17-beta dehydrogenase 10): DTC
- FEN1 (flap structure-specific endonuclease 1): DTC

Compound: DEOXIEPINEPHRINE
